Synechococcus sp. PCC 7335: curated Gene Ontology annotations
Source: UniProt-GOA
Evidence codes: IMP mutant phenotype

light-dependent chlorophyll biosynthetic process (biological process, GO:0036067)
- chlF (Light-dependent chlorophyll f synthase): involved in, IMP PMID:27386923
